Organism: Homo sapiens
Source: Harmonizome dataset COMPARTMENTS Curated Protein Localization Evidence Scores
Set type: cellular component
Association: protein-cellular component associations by integrating evidence from manual literature curation
Measurement: association by literature curation

Genes (174):
MYOZ2, KRT19, DES, PALLD, MYO18B, MYPN, DMD, NEBL, SYNM, SYNE2, SYNE1, TNNT3, TNNC1, TNNC2, TNNT2, MYOT, FLNB, PGM5, DNAJB6, FRG1, RYR1, SVIL, ANK1, TRIM63, TNNI3,
ACTA1, CACNA1S, TNNI2, MYH13, ACTC1, ILK, MYH6, FHOD3, MYH7, MYH8, ACTN2, OBSCN, PARVB, TPM3, NEB, MYH1, ALDOA, ATP2A1, FBP2, LDB3, DST, TNNT1, MYH2, SORBS2, TPM1,
PLEC, IGFN1, HRC, MYOM1, NEXN, MYOM3, CSRP3, TPM4, MYL5, MYL3, MYL1, MYL7, MYBPC3, TTN, VCL, TPM2, MYL6B, MYL2, ANK3, MYL11, CFL2, OBSL1, SLC4A1, SYNPO2, MYH3,
MYL9, TCAP, MYH4, CAPN3, KY, FKBP1A, FKBP1B, CALM1, KLHL41, GCOM1, FLNC, PSMA6, HABP4, SRI, CALM3, PAK1, ATP2B4, CALM2, MYH11, BMP10, CTNNB1, AHNAK2, PDE4B, CACNA1D, AHNAK,
PPP2R5A, CACNA1C, CASQ2, PSEN1, PSEN2, ANKRD1, SLC8A1, JUP, SCN3B, SCN1A, MYLK2, ANK2, RYR2, SCN8A, ABRA, BIN1, KCNE1, MYL4, CASQ1, KCNN2, FHL2, FHL3, ACTA2, GLRX3, HDAC4,
SYNC, TRIM32, SMPX, XIRP2, KRT8, TRPC1, LRRC10, TMOD3, SPTAN1, CAVIN4, PPP3CA, SPHKAP, KCNA5, ACTN1, ACTN4, MEF2C, DAG1, FXR1, TMOD4, FBXO32, HSPB1, ADRA1A, CAPZB, MYOZ3, CRYAB,
SYNPO2L, ABCC9, MYOM2, KAT2B, SDC4, LMAN1, ANKRD23, HOMER1, ANKRD2, AKAP4, CMYA5, BAG3, MYL12B, MYL12A, TIMP4, NPNT, S100A1, IDO1, JPH2, JPH1, ARF1, MMP2, ITGB1BP2, TNNI1

Set: contractile fiber part
Any constituent part of a contractile fiber, a fiber composed of actin, myosin, and associated proteins, found in cells of smooth or striated muscle. (Gene Ontology, GO_0044449)
